Disease: multiple mitochondrial dysfunctions syndrome 6
Species: Caenorhabditis elegans
Database: Alliance of Genome Resources disease annotations
Description: A multiple mitochondrial dysfunctions syndrome that is characterized by hypotonia, inability to walk, poor speech, intellectual disability, and motor abnormalities, such as ataxia, dystonia, and spasticity with onset in early childhood and has material basis in autosomal recessive homozygous or compound heterozygous mutation in the PMPCB gene on chromosome 7q22.
Identifier: DOID:0070332
Synonyms: MMDS6; PMPCB-related condition; PMPCB-related mitochondrial disorder
Parent terms: is a autosomal recessive disease; is a multiple mitochondrial dysfunctions syndrome
Evidence codes: IEA electronic annotation

Associated genes (1):
- mppb-1 (Mitochondrial-processing peptidase subunit beta): implicated via orthology, IEA based on MAS1 (Sce), PMPCB (Hsa)
